Organism: Homo sapiens
Source: HGNC gene groups

Members (13):
GGT2P, GGT8P, GGTLC1, GGTLC5P, GGT6, GGTLC3, GGTLC4P, GGT4P, GGT7, GGT1, GGT5, GGT3P, GGTLC2

Gene group: Gamma-glutamyltransferases (GGT)
Gamma-glutamyl transferase or gamma-glutamyl transpeptidase ( EC 2.3.2.2 ) is an enzyme that transfers gamma-glutamyl functional groups. It is found in many tissues, the most notable one being the liver, and has significance in medicine as a diagnostic marker.  GGT catalyzes the transfer of the gamma-glutamyl moiety of glutathione to an acceptor that may be an amino acid, a peptide or water (forming glutamate ). GGT plays a key role in the gamma-glutamyl cycle, a pathway for the synthesis and degradation of glutathione and drug and xenobiotic detoxification. References: PMID:18357469.
Identifier: HGNC group 564
